Charcot-Marie-Tooth disease type 2I
Xenopus tropicalis, Alliance of Genome Resources disease annotations

A Charcot-Marie-Tooth disease type 2 that has material basis in heterozygous mutation in the myelin protein-zero gene (MPZ) on chromosome 1q23.

Identifier: DOID:0110158
Synonyms: Charcot-Marie-Tooth disease, axonal, autosomal dominant, type 2I; Charcot-Marie-Tooth disease, axonal, type 2I; Charcot-Marie-Tooth neuropathy, axonal, type 2I; Charcot-Marie-Tooth neuropathy, type 2I; CMT 2I; CMT2I
Parent terms: is a Charcot-Marie-Tooth disease type 2; is a autosomal dominant disease
Evidence codes: IEA electronic annotation

Associated genes (1):
- mpz (myelin protein zero): implicated via orthology, IEA based on MPZ (Hsa)
